Organism: Homo sapiens
Source: Probes & Drugs

Targets (4):
- PIK3CB (phosphatidylinositol-4,5-bisphosphate 3-kinase catalytic subunit beta): inhibitor; biochemical pActivity 5.4
- PIK3CG (phosphatidylinositol-4,5-bisphosphate 3-kinase catalytic subunit gamma): inhibitor; biochemical pActivity 7.62
- PIK3CA (phosphatidylinositol-4,5-bisphosphate 3-kinase catalytic subunit alpha): inhibitor; biochemical pActivity 5.0
- PIK3CD (phosphatidylinositol-4,5-bisphosphate 3-kinase catalytic subunit delta): inhibitor; biochemical pActivity 7.62; drug target

Compound: tenalisib
